Relations of Homo sapiens MEIOB in curated interaction databases, through Pathway Commons

MEIOB interacts with CFTR (IntAct) [PMID 35156780]; FAM107A (BioGRID) [PMID 28604741]; GAPDHS (IntAct/BioGRID) [PMID 26186194, 28514442, 33961781]; HECW2 (BioGRID) [PMID 24163370].